# Disease of metabolism

Organism: Homo sapiens
Source: Enrichr library Jensen DISEASES
Set type: genes associated with a disease
Resource: http://diseases.jensenlab.org/

Genes (17):
ADIPOQ, ALPL, ARL15, CUBN, EIF4A2, FER, FIGN, FUT2, GABBR2, GNPDA2, HOMER1, KIAA2013, MMUT, NBPF3, PRICKLE2, RFC4, TCN1
